Organism: Macaca mulatta
Source: Gene Ontology annotations
Aspect: biological process
Evidence codes: IBA biological aspect of ancestor; IEA electronic annotation

Genes annotated directly (3):
- PNP (purine nucleoside phosphorylase): involved in, IBA
- XDH (xanthine dehydrogenase): involved in, IEA
- F7H566: involved in, IBA

GO term: deoxyinosine catabolic process
The chemical reactions and pathways resulting in the breakdown of deoxyinosine, hypoxanthine deoxyriboside.
Identifier: GO:0006149
Synonyms: deoxyinosine breakdown; deoxyinosine catabolism; deoxyinosine degradation
Parent terms: is a deoxyinosine metabolic process; is a 2'-deoxyribonucleoside catabolic process; is a purine deoxyribonucleoside catabolic process
